Organism: Homo sapiens
Source: ChEA3 tissue library, osteoblast
Content: genes co-expressed with the factor in samples of this tissue

Co-expressed genes (300):
HSF2, SHLD3, TIGD3, RTN4IP1, TEFM, MED7, TRMT10C, MBIP, HPF1, PGBD1, INTS14, RAMAC, GTF2B, PET117, NUP62CL, ZNF749, MIF4GD, TBP, RP11-65N13.6, COCH, NOX1, TNNI3, NT5C3A, C18ORF21, ATRIP,
CYP4F2, METTL18, MS4A12, FAM184A, SPAG1, IMPA1, PMS2P1, MIS12, ERCC8, DEPDC7, GZMA, DIMT1, AC007325.4, AP000580.1, THAP9, MARCHF5, ZIK1, REEP1, OSGEPL1, BAAT, TMEM52, ZNF530, CTSLP1, ZNF138, LCE1C,
CHAC2, NEURL3, HBQ1, GLMN, DHDH, AC131097.4, PEX3, MLF1, CH17-13I23.3, TMEM191A, RXRG, RP11-345F18.1, GNA15, TIMM8A, APOM, BIK, ATP5MC1P4, RPF1, TBCE, CCNA1, ZUP1, CCL3, ANAPC10, ALKBH3, MED4,
RPP40, LRRC26, CDNF, SERHL2, GLS2, PIH1D2, MTCP1, AAGAB, RP11-1365D11.1, RLN2, TADA1, CLEC2A, KRT222, ZNF560, ADAM11, DNAI7, SPINK2, RPSA2, OR2W6P, NTAQ1, SKIC8, MEP1B, AQP5, TIGD4, NUP35,
OR10J6P, CGRRF1, ATP23, CRYBG2, NUDT8, SRR, ARL9, MAFA, CCL3L1, LINC01556, KHDC1L, FANCB, CRLF2, HMGN4, BTF3L4P2, RP3-426I6.2, PAX6, NUP37, RBAK-RBAKDN, RP11-244H18.4, NGDN, YEATS4, AC073135.3, EMG1, GPR19,
MSMB, HBA2, RPL7AP66, KHK, BCL2A1, TMSB15A, ZBBX, RUMY3, RBP7, CLP1, APOO, FOXO1B, PDYN, MRPS31, KATNA1, C2orf78, RAD54B, AC138517.5, VRK2, HSPA14, CFAP45, POC5, PYDC1, CT55, PSMC6,
NEUROG2, SCGB1D2, RP11-321C24.4, CATSPER1, DHFRP1, RPL41P2, TTC33, LINGO4, MEIG1, RP11-592N21.1, COMMD3-BMI1, CTB-25J19.1, LIPT2, NOL11, FKBPL, CTSV, NPM2, DEFA1B, RPS3AP47, MNAT1, RPS2P32, DYNLT1, TRMO, RPL12P16, HCCS,
INTS12, C1QL4, SMIM11, XPA, OTOS, MEAF6, FAM187A, PIGH, GPR3, CLDN10, RP11-158C21.2, GNGT2, BNIP1, DEFB4B, AC007969.5, HMSD, BEX5, ALG5, RP11-156P1.2, TRIM43B, ZSCAN16, MYT1, ZNF101P1, DHRS4L1, CCL7,
RP11-38C17.1, STN1, LGALS7, NKX2-5, LHX3, PPP6C, CLPSL1, HIKESHI, ZNF35, LRR1, NXT2, RP11-210H10__A.1, C22orf31, AC007229.3, STOML3, OR2B6, RP11-564D11.3, WDR53, ZFAND6, RP11-51O6.1, EXOSC9, SHISA8, RP5-1055C14.6, PCMT1, C7orf33,
TRIM51, RPS24P8, RPSAP14, MESP1, C1orf185, RP11-432M8.9, GOLM2P1, PSMD6, RP11-476I15.6, UQCC6, RTF1, PARD6A, DEFT1P, GCFC2, OLFM3, TCEAL5, DPCD, NPM1P10, KRT18P50, PNLIPRP2, USP44, TDRKH, SLF1, BNIP3P27, COPS4,
SYCE3, RP11-643G16.3, U82671.8, AKR1C6P, GKAP1, GUCA2B, RPL14P1, CALHM6, COIL, TRAPPC2B, RP11-108M9.5, CELF3, MDP1, APOC3, CRYBA1, HMGN2P31, LCE1E, AC125634.1, HNRNPA1P35, PRPF18, PAK1IP1, C2orf76, BATF3, RP11-98P2.1, TUBB8P11,
RP5-1107A17.2, UQCRFS1, CLK3P2, MTCYBP29, POLR2G, CISD1, RPL17P2, MYCBP, AC006326.3, FDXACB1, RP11-156G14.6, CALML4, TEX13D, KRTAP4-4, CCL11, BCRP6, DUXAP3, RP11-507F16.1, TRAPPC2P7, AC009892.2, AC079907.1, AC138623.1, AF228730.5, CTB-49A3.1, DHFRP2

Transcription factor: ZNF256 (zinc finger protein 256)
